Organism: Homo sapiens
Source: miEAA, miRTarBase mature

microRNAs (20):
hsa-miR-1207-5p, hsa-miR-26b-5p, hsa-miR-3190-5p, hsa-miR-3613-3p, hsa-miR-3665, hsa-miR-3675-3p, hsa-miR-3926, hsa-miR-4455, hsa-miR-4684-5p, hsa-miR-4736, hsa-miR-4763-3p, hsa-miR-490-3p, hsa-miR-548c-3p, hsa-miR-548s, hsa-miR-5589-5p, hsa-miR-609, hsa-miR-6771-3p, hsa-miR-6772-5p, hsa-miR-6776-5p, hsa-miR-7150

microRNA set: DPPA4
